GO term: endodermal cell differentiation
Species: Arabidopsis thaliana
Database: Gene Ontology annotations
Description: The process in which a relatively unspecialized cell acquires the specialized features of an endoderm cell, a cell of the inner of the three germ layers of the embryo.
Identifier: GO:0035987
Synonyms: endoderm cell differentiation
Parent terms: is a cell differentiation; part of endoderm formation
Child terms with annotated genes: endodermal cell fate commitment (1)
Aspect: biological process
Evidence codes: IEP expression pattern; IMP mutant phenotype

Genes annotated directly (2):
- GSO1 (Leucine-rich repeat transmembrane protein kinase): involved in, IEP PMID:25233277
- MYB36 (myb domain protein 36): involved in, IMP PMID:26124109; IMP PMID:26371322

Further genes annotated to more specific terms (1):
AT5G41920
